Disease: Fliedner-Zweier syndrome
Species: Saccharomyces cerevisiae S288C
Database: Alliance of Genome Resources disease annotations
Description: A syndromic intellectual disability characterized by variable manifestations including mild intellectual disability, seizures, behavioral abnormalities, and skeletal and structural anomalies that has material basis in heterozygous mutation in the SCAF4 gene on chromosome 21q22.
Identifier: DOID:0070653
Synonyms: FZS; SCAF4-related syndromic intellectual disability
Parent terms: is a autosomal dominant disease; is a syndromic intellectual disability
Evidence codes: IEA electronic annotation

Associated genes (1):
- NRD1 (Nrd1 complex RNA-binding subunit): implicated via orthology, IEA based on SCAF4 (Hsa)
